PMC12021535-CPH4-15-e70011-s001.xlsx-S21-KLF2_KLF2
Homo sapiens, Harmonizome dataset Rummagene Transcription Factor Associations 2026

Study: PMC12021535
Set type: transcription factor
Association: gene-transcription factor associations from automated text-mining of biomedical literature
Measurement: association by text-mining

Genes (907):
RPS10-NUDT3, ACP7, CYTH4, PIK3CD, ELFN2, DGLUCY, NOVA2, RPS6KB2, BCL11B, SNX14, TUT4, CTIF, STK17A, TMEM131L, BSG, CUX1, PRKD2, P4HB, JAK3, PAX7, CRYAB, FOXN3, PXDN, WDR20, NOP14,
FAM184B, ADGRA2, GAS7, TACC2, RTN4, CDC42SE1, CCDC42, XYLT1, SLC47A1, CTBP1, UBAP1, ARHGEF7, CPLX1, STYX, TTC16, WNK2, HAL, RAB11FIP4, CRISPLD2, ZFHX3, NBPF10, PTPRCAP, AUTS2, SLC38A10, H6PD,
NKD1, GHITM, HAS3, TNFRSF1B, SBK1, IFITM10, HIP1, ZNF48, COL17A1, ZHX2, ZNF787, FYB1, HELB, PTPRE, SRC, CCDC17, UBALD2, PCDHGA2, CDH22, SGSM3, RPS6KA2, CCDC88B, BAHCC1, TAFA5, ZNF341,
SYNE1, ASF1B, GNG12, ECSCR, SLC43A2, PLCD3, SLIT1, C3, CROCC2, DHX8, ATP8B2, CORO1A, PCDHGB7, INSYN1, ACTA1, BRD3, FAM78A, RGPD8, GRIN1, QSOX2, CDH20, KCNQ2, NHEJ1, SLC25A25, TK2,
ELFN1, WDR37, COTL1, CAPN3, BAIAP2, SIDT2, PCDHGA7, LMNB1, DNM2, PSTPIP2, SHANK3, KDM2B, NPM2, PNPLA2, SMIM35, COLGALT1, RGPD5, HNRNPA3, HEG1, DNAJC17, EFNB2, CNIH3, UBAC2, SLC22A3, MIB2,
PHC2, RTN4RL1, NDRG2, ICAM5, RERE, MORN1, SMARCA4, LFNG, LIPC, LIMS2, KCNA1, COL18A1, IRF2BPL, FCER1G, ALLC, ESPN, C2CD2L, IGHMBP2, SLC9A3, TOP1MT, UBE4B, OSBPL5, ARVCF, SH2D1A, MED26,
LPAR5, ZNF696, EEIG1, IRAK1, CDC25B, DPP9, WNT11, ANKRD13A, ARHGDIA, CAB39, MEST, DNAH1, EP400, FRY, ZFPM1, SLC38A12, OSBPL2, SUSD6, CORO2B, FER, FBXL13, KLF8, MICAL3, ELL, ASTN1,
NINJ2, EXOC2, TMEM150B, N4BP3, SNED1, SPTB, LAT, CEP63, EPB41, ZSCAN5B, ST6GALNAC6, PCDHGB4, ICAM3, KLHL27, LDLRAD4, KCNAB2, FUT7, LZTFL1, DAPP1, FBXL18, SNAP47, ZBP1, MRPS6, RAB2A, CORO7-PAM16,
MARCKS, FZR1, NPAS3, MZB1, AP2A2, TEX30, SLC34A3, ARHGEF1, CAMK1D, CIMAP1D, MSI2, SLC15A4, PLTP, CCND3, ZNF19, KCTD17, IFI6, COL5A1, ARHGEF3, RNF157, DNAJB12, APOBEC3D, TSHZ3, ZNF786, FAM153A,
CAPN10, CLEC4E, GNGT2, FBXW10B, CLSTN1, DYNC2I1, TTC38, PCDHGB5, SRMS, PCDHGA10, TRERF1, NUDT14, CD226, KLF16, TNFRSF10C, RTP5, PCDHGA1, ANKRD13B, ANKH, DNAJC7, SCRIB, SLC6A18, PCDHB13, TNFSF14, IRAG2,
TRAPPC2L, TNRC6B, ZGPAT, SLC4A8, ATP2A3, HECA, ANKFY1, TMEM217, TFCP2L1, OGFR, PPP1R12B, CERK, CRTAM, CUX2, SLC2A5, MLLT1, CHST1, APOA5, IFNL4, GRAMD4, RAD51B, PCDHGA8, PREX1, SETD1A, YDJC,
RBM46, CCDC149, DDX39A, TRPV6, NECTIN4, MGRN1, TAGAP, GRK2, TOGARAM2, EBF1, TYROBP, VKORC1, TIPIN, FITM1, TBC1D9B, DTX1, ARID3A, ABR, LRIT1, VAV2, MICALL2, CRTC1, PDCD1, ASAP3, ARHGAP26,
KLHDC4, BCLAF1, MED9, DPP6, BTBD2, TMC6, LHPP, IKZF1, ARRDC2, MLC1, TMEM82, SBNO2, PTPRM, MTCL1, ANO1, FAM219A, C20orf96, TEX12, PFN3, AP5B1, EHMT1, HSPG2, PCDHGB6, ST3GAL1, SPG7,
INHBB, SART1, ANO7, LPP, KIF26B, GJA8, ZBTB7A, MAP3K4, BIN2, CASZ1, SPRN, TFDP1, B4GALT7, INPP4A, SETDB2, CRYAA, DOT1L, NDE1, SMAP2, TESMIN, SLC35E2B, OR2C3, SOX30, PSD4, DPYD,
MUC20, HNRNPUL1, CEBPE, ZBTB37, LPCAT1, MTRR, FAM234A, PKIG, GNA14, ITGAX, HS6ST1, SLC2A3, RPS6KA4, PFKFB3, WNK1, BOD1L2, RNF138, BIRC3, ADRA2A, RDH5, EIF2AK4, TK1, ITGB1BP1, PRDM16, PPP2R5C,
GNA11, TPO, MTA1, GRB10, APLP2, S1PR1, METRNL, SPOP, BRD9, RHOF, GRAMD1B, HSF2BP, GSE1, MCM6, SERPINB8, CACNA1C, NR1H3, LCK, SPNS2, PYM1, RRP7A, AMPD3, NDRG1, MYO1F, RALGDS,
GNA12, ADAM8, PCBP3, SARAF, WDFY1, SCART1, MCRIP1, VMP1, SDK1, SPNS3, TMEM72, SAPCD2, NDUFA8, PIK3R5, PIK3C3, PCDHGA3, TSNARE1, EYA2, POLR2E, NDUFB7, DUSP2, WWC3, RIPOR3, PCDHGA11, TSC2,
PIEZO2, PTPRS, WDR1, EHD1, SH3BP4, UHRF1, CATSPERQ, D2HGDH, C5AR2, AK5, CPNE7, ATP4A, KIAA2012, PLEKHF1, HCN2, SHC2, GJA3, LARGE1, PISD, UPK3A, ICA1, TARP, BMPER, LSM4, COL6A1,
KLHL25, KRABD3, PTPRJ, HECTD2, RYR1, CYP27C1, PCDHGA5, MYH10, CHAD, SCARF1, LMF1, ELANE, PIEZO1, RUNX1, ENOPH1, AQP11, CBFA2T3, DCAF8, CNN2, GZMM, PIP5K1C, TGFB1, TOX2, NSMF, LAMA5,
XPO6, EYA1, MAN2B2, RPL26, SOX13, COL23A1, DOP1B, ELK3, MYT1, PLCB1, CA5A, KANK4, SUN2, EPHB3, PHF21A, ACAA2, TNIP1, PTGES3, CACNG6, LTBP3, LITAF, NADK, NAV1, AVEN, ZSWIM4,
CACNA2D4, MAN2A2, TBC1D22A, GNG7, TNFRSF8, MORF4L1, INF2, LDLRAP1, ADCY3, PCDHGA4, MAFK, OGFOD2, MCM5, ELAVL3, SEMA6B, C2CD2, ZNF578, MMP17, CASP7, NACC2, ITPR3, SETD1B, CAPZA1, OSCP1, HNRNPC,
ZNF516, CLPTM1L, BRD1, CGAS, IL19, TMEM144, C4orf50, ABCA7, SLC16A3, PRAM1, FRMD6, GGA1, IGSF6, MYH11, PSTPIP1, WNT6, TNFRSF14, CSNK1G2, FOXK1, TRAF1, MAST3, CARS2, EYA3, UBE2K, ENTPD2,
MELTF, OAZ1, BSN, MTHFD1L, SQOR, PEX11G, SBK2, BCR, NOL4L, LONP1, DOK7, TNRC18, COMMD1, INPP5A, RPL13A, OSBPL7, FXYD6-FXYD2, TMEM129, EFHD2, MYO1C, CORO7, EHBP1L1, TMPRSS9, KRT28, RASA3,
FAM53B, STT3B, SLC1A3, NFATC1, KLF6, INPP5D, PTH2R, FASN, EGR1, ATG4D, WDR25, CDC42, HJV, RBM19, EIF4E2, PICALM, TNNC2, ADAP1, TRAPPC9, DCP2, CYTIP, PCDHGB3, GAS6, TRIM59, AMZ1,
DAP, RAP1GAP2, CRYL1, HIPK2, CLIP2, DAZAP1, AACS, TACC3, UBASH3A, JDP2, KLHL33, RNF216, PCDHGA9, ZFAND3, RNF126, ANKRD33B, CIMIP7, SDK2, PGLYRP4, TNFRSF25, CYTH1, NUP210, LAMTOR4, DOK1, RRAD,
ACSF2, CTSD, CHRM5, ARNT2, ACP5, DHDH, SLC6A6, PITPNC1, FAM117B, LOC102724652, STX2, AXIN1, GFOD1, GALNT2, EPS15, FAM110B, HRH1, POLR1A, SLC23A2, CSNK1D, GRK1, CUEDC1, CTDP1, GALNT16, DOCK1,
FOXK2, FEZ2, TRPC3, ARHGAP9, SERPINF1, FNBP1, CDK5R1, IL17RA, HDAC4, PPP1R16B, ARMC9, AHRR, GLB1L2, CAMTA2, ZNF831, CCNI2, PDE9A, ANKRD11, EHD2, SLC16A8, ARHGEF10, RAD52, SPATA13, TMPRSS3, STX1B,
ST6GAL1, N4BP1, ACAP3, OPCML, PRKG1, CRYBG1, PAOX, RGS12, TAF4, EEPD1, OXLD1, CRAMP1, BAIAP2L1, ST8SIA2, NFIC, CATSPERD, CBY3, CPLANE1, PLK3, STXBP2, PALM, ERGIC1, SPON2, TNFAIP8, GPT2,
CCDC137, TTYH3, EPS15L1, NMRAL1, LRRC3, DOCK10, ECE1, RPS2, EVPL, BCL2, RAPGEF1, C16orf54, SLC51A, PLAC8, ANO2, CLDND2, GET3, CARD11, HSBP1L1, PLIN3, GPSM1, MTUS2, CD58, ZNF511, VPS53,
RBM4, PCDHGB1, PASK, RHOH, SETDB2-PHF11, SF3B1, NUTM2G, HDAC5, AIRE, RUFY1, MXD3, TMPO, GALNT9, RBM14-RBM4, EPCAM, CYFIP1, IRF2, MAGEB2, MOB2, PPM1M, NTSR1, PKP1, MYORG, LIME1, MCF2L,
HNRNPLL, RFX2, RXRA, CDKL4, ATP2B2, C1QL4, TPM4, SP3, TIMM13, MAPKAPK2, DNAJB13, SLF2, C14orf180, NCOR2, NTNG2, PTX4, CD81, SCRT1, BIK, ZBTB4, MBTPS1, PCLAF, MEGF6, PCDHGA6, MAML1,
ETS1, PTBP1, ART5, PANX2, CDH24, TESC, SEMA4D, RADIL, CELF2, AK2, A4GALT, TSPEAR, WDR62, LAX1, FAM20C, MDM4, TSPAN16, PHB2, CLEC9A, HRAS, PLPPR3, FBXO21, ADPRHL1, ZZZ3, ZNF664-RFLNA,
AZU1, CDK11B, FBXW2, CPEB3, CHST15, STK10, NIBAN3, MSRA, ITGAL, TMEM204, CACNA1H, USP20, FXYD2, FLT3LG, ZBTB38, TSPAN18, IQSEC1, PMEPA1, CHRD, NARS2, PIP4K2A, B3GNT9, GPR78, CDC42BPB, PUM2,
PI4KA, SH3BP1, USP42, RBM15B, ATP11A, TMC8, C11orf52, COL25A1, ZNF710, FYN, MYOM1, TBCD, MPG, PCDHGB2, CNST, EPHB2, KCTD20, TUBGCP2, LRP6, GALNS, CYRIB, CALCOCO2, SORCS1, SEMA6C, SRCAP,
MRGPRE, NBPF20, PRTN3, MGA, SLAMF1, CDK2AP2, PPP1R2B, KDM4B, SERINC5, ADAMTS7, CD5, ARC, PDIA6, GPRC5C, HPCAL1, SEPTIN1, MRC2, RPTOR, DUOX2, PXN, GTF2IRD1, CELSR1, LRMDA, GCSAML, IDUA,
RNF213, MAP4K4, MBP, FOXO1, CHTF18, FOXJ1, PRPF3, DNAH2, TSPAN4, SH3TC1, SYK, WDR47, PLEC, P2RY12, SKI, VASH2, HAUS7, DLGAP2, MORN3, DACT3, CHTOP, CDH4, LCP2, VWA1, METTL9,
PRKCA, GPR17, KBTBD11, MED12L, ANGPTL6, MMP21, KCNQ1
